Set: PMC2858157__F9
Species: Homo sapiens
Database: Harmonizome dataset PFOCR Pathway Figure Associations 2023
Description: Reconstruction of Gene Regulatory Modules in Cancer Cell Cycle by Multi-Source Data Integration (Pathway Figure Optical Character Recognition, )
Study: PMC2858157
Link: https://pfocr.wikipathways.org/figures/PMC2858157__F9.html
Set type: pathway

Genes (13):
PCNA CDC6 HDAC3 CDC16 CLSPN DNAJB6 PRIM2 DTL E2F1 FZR1 CCNA2 E2F2 EMP1
